Relations of Homo sapiens NME1 in curated interaction databases, through Pathway Commons

NME1 interacts with AAR2 (BioGRID) [PMID 28515276]; AGR2 (BioGRID) [PMID 30575818, 31436131]; AHCY (BioGRID) [PMID 35831314]; AKAP1 (BioGRID) [PMID 34079125]; ALDOA (BioGRID) [PMID 35831314]; AP2B1 (BioGRID) [PMID 35831314]; APEX1 (HPRD) [PMID 12524539]; ARAF (BioGRID) [PMID 29777862]; ASB18 (BioGRID) [PMID 24337577]; ASXL2 (BioGRID) [PMID 36180891]; ASXL3 (BioGRID) [PMID 36180891]; ATXN3 (BioGRID) [PMID 30455355]; AURKA (BioGRID/HPRD) [PMID 12490715]; BAG1 (BioGRID) [PMID 34428256]; BAP1 (BioGRID) [PMID 35446349]; BMI1 (BioGRID) [PMID 24457600]; BRCA1 (BioGRID) [PMID 26831064]; CALD1 (BioGRID) [PMID 35831314]; CCND3 (BioGRID) [PMID 21988832]; CCT2 (IntAct/BioGRID) [PMID 31980649]; CCT3 (IntAct/BioGRID) [PMID 31980649]; CCT4 (IntAct/BioGRID) [PMID 31980649]; CCT5 (IntAct/BioGRID) [PMID 31980649]; CCT6A (IntAct/BioGRID) [PMID 31980649]; CCT7 (IntAct/BioGRID) [PMID 31980649].
NME1 interacts with CCT8 (IntAct/BioGRID) [PMID 31980649]; CFL1 (BioGRID) [PMID 26344197]; CFTR (IntAct/BioGRID) [PMID 26618866, 36012204]; CHMP4C (BioGRID) [PMID 31586073]; CHRAC1 (BioGRID) [PMID 22863883]; CLEC16A (BioGRID) [PMID 36538041]; CRIP1 (BioGRID) [PMID 26344197]; CTSD (BioGRID) [PMID 35831314]; CUL3 (BioGRID) [PMID 35563538]; DDX19A (BioGRID) [PMID 34133714]; DLD (BioGRID) [PMID 35831314]; DNM1 (IntAct/DIP) [PMID 20713695]; DNM1L (IntAct/BioGRID) [PMID 29128334]; DNM2 (IntAct/DIP) [PMID 24970086]; DSG1 (IntAct/BioGRID) [PMID 31980649]; DSP (IntAct/BioGRID) [PMID 31980649]; DUSP19 (BioGRID) [PMID 27432908]; DUSP2 (BioGRID) [PMID 27432908]; DUSP22 (BioGRID) [PMID 27432908]; DYNLL1 (BioGRID) [PMID 26344197]; EEF2 (IntAct/BioGRID) [PMID 31980649]; EFTUD2 (BioGRID) [PMID 28515276]; EMC2 (BioGRID) [PMID 27342126]; ERG (BioGRID) [PMID 21575865]; EYA2 (BioGRID) [PMID 27432908].
NME1 interacts with EYA3 (BioGRID) [PMID 27432908]; EZH2 (IntAct) [PMID 27728805]; FANCD2 (BioGRID) [PMID 31180492]; FASN (IntAct/BioGRID) [PMID 31980649]; FBP1 (BioGRID) [PMID 32041737]; FBXO24 (BioGRID) [PMID 25582197]; FBXO6 (BioGRID) [PMID 22268729]; FDPS (BioGRID) [PMID 22863883]; FOXA1 (BioGRID) [PMID 27926873]; FOXP4 (IntAct/BioGRID) [PMID 25609649]; FUBP1 (BioGRID) [PMID 26344197]; FXR1 (IntAct/BioGRID) [PMID 21653829]; FXR2 (IntAct/BioGRID) [PMID 19060904, 21653829, 31515488]; GABARAPL1 (IntAct) [PMID 20562859]; GATA1 (BioGRID) [PMID 16631833]; GID8 (IntAct/BioGRID) [PMID 31980649]; GORASP2 (IntAct/BioGRID/HPRD) [PMID 16189514]; GOT1 (BioGRID) [PMID 26344197]; HDAC5 (BioGRID) [PMID 21081666]; HLA-A (IntAct) [PMID 34591642]; HNF4A (BIND) [PMID 14988562]; HNRNPA2B1 (BioGRID) [PMID 35831314]; HNRNPH1 (BioGRID) [PMID 26760575]; HSP90AB1 (IntAct/BioGRID) [PMID 31980649]; HSP90AB3P (IntAct/BioGRID) [PMID 31980649].
NME1 interacts with HSPA1A (BioGRID) [PMID 31980649]; HSPA1B (BioGRID) [PMID 31980649]; HSPA5 (IntAct/BioGRID) [PMID 31980649]; HSPA7 (BioGRID) [PMID 31980649]; HSPA8 (IntAct/BioGRID) [PMID 31980649]; HSPA9 (IntAct/BioGRID) [PMID 31980649]; HSPB1 (IntAct/BioGRID) [PMID 31980649]; HSPD1 (IntAct/BioGRID) [PMID 31980649]; IARS1 (IntAct/BioGRID) [PMID 31980649]; IDH1 (BioGRID) [PMID 22863883]; IGF2BP3 (BioGRID) [PMID 35031058]; IMPDH2 (IntAct/BioGRID) [PMID 31980649]; ITGB1 (BioGRID/HPRD) [PMID 11919189]; JUP (BioGRID) [PMID 27684187]; KAT2A (BioGRID) [PMID 25582197]; KAT6A (BioGRID) [PMID 36180891]; KCTD15 (BioGRID) [PMID 29665387]; KLF16 (IntAct/BioGRID) [PMID 35140242]; KSR1 (HPRD) [PMID 12105213]; LGALS9 (BioGRID) [PMID 31995728]; LNX1 (IntAct/BioGRID) [PMID 32296183]; LRRK2 (IntAct/BioGRID) [PMID 31046837]; MAP1B (BioGRID) [PMID 35777956]; MAP1LC3A (IntAct) [PMID 20562859]; MAPK14 (BioGRID) [PMID 22863883].
NME1 interacts with MAPT (IntAct) [PMID 35063084]; MARCHF5 (BioGRID) [PMID 32877691]; MAX (BIND) [PMID 12808131]; MCF2 (IntAct) [PMID 18470881]; MCM2 (BioGRID) [PMID 25963833]; MIF (BioGRID/HPRD) [PMID 18815136]; MSN (BioGRID) [PMID 35831314]; MYC (BIND/BioGRID) [PMID 12808131, 32140074, 35013218]; MYCN (BioGRID) [PMID 35013218]; NAA40 (BioGRID) [PMID 33916271]; NIF3L1 (IntAct/BioGRID) [PMID 19060904]; NLRP7 (BioGRID) [PMID 33838681]; NME2 (IntAct/DIP/BioGRID) [PMID 17314099, 21988832, 22863883, 24970086, 31980649, 33961781 and 1 more]; NME2P1 (IntAct/BioGRID) [PMID 31980649, 33961781]; NME3 (IntAct/BioGRID/HPRD) [PMID 11042679, 16189514, 25416956, 28514442, 31515488, 33961781]; NME4 (IntAct/BioGRID/HPRD) [PMID 16189514, 25416956, 31515488, 32296183, 33961781]; NQO1 (BioGRID) [PMID 26344197]; NTAQ1 (IntAct/BioGRID/HPRD) [PMID 16189514, 19060904, 31515488, 32296183]; NUP43 (BioGRID) [PMID 32344865]; NUTF2 (IntAct/BioGRID) [PMID 32296183]; NXF1 (BioGRID) [PMID 34133714]; OCIAD1 (BioGRID) [PMID 32877691]; OXCT1 (BioGRID) [PMID 22863883]; PAGE4 (BioGRID) [PMID 32698014]; PCDH7 (BioGRID) [PMID 36762613].
NME1 interacts with PER2 (BioGRID) [PMID 35122331]; PGAM5 (IntAct/BioGRID) [PMID 31980649]; PID1 (IntAct/BioGRID) [PMID 25416956]; PIH1D1 (BioGRID) [PMID 28515276]; PINK1 (BioGRID) [PMID 31300519]; PKM (BioGRID) [PMID 35831314]; POLR1C (IntAct/BioGRID/HPRD) [PMID 16189514, 21988832, 25416956, 31515488, 32296183]; PPT1 (BioGRID) [PMID 26217791]; PRDX1 (IntAct/BioGRID) [PMID 31980649, 35831314]; PRDX5 (BioGRID) [PMID 26344197]; PRDX6 (IntAct/BioGRID) [PMID 31980649]; PRKN (BioGRID) [PMID 35256949, 35987950]; PRPF6 (BioGRID) [PMID 34133714]; PRPF8 (BioGRID) [PMID 28515276]; PRUNE1 (IntAct/BioGRID/HPRD) [PMID 10602478, 11687967]; PTEN (BioGRID) [PMID 26561776, 32249768]; PTPN6 (IntAct/BioGRID) [PMID 31980649]; RAC1 (BioGRID) [PMID 11274357]; RAF1 (BioGRID) [PMID 36244648]; RANBP10 (IntAct/BioGRID) [PMID 31980649]; RANBP9 (BioGRID) [PMID 34383978]; RARS1 (IntAct/BioGRID) [PMID 31980649]; RBBP7 (BioGRID) [PMID 22863883]; RBM39 (BioGRID) [PMID 28302793]; RECQL4 (BioGRID) [PMID 29229926].
NME1 interacts with RIN3 (IntAct/BioGRID) [PMID 32552912]; RORA (HPRD) [PMID 8858107]; RORB (HPRD) [PMID 8858107]; RRAD (BioGRID/HPRD) [PMID 10611312, 11280768]; RUVBL1 (IntAct/BioGRID) [PMID 31980649]; S100A6 (IntAct/BioGRID) [PMID 31980649]; SET (BioGRID/HPRD) [PMID 12628186]; SMARCD1 (BioGRID) [PMID 21988832]; SMYD3 (IntAct/BioGRID) [PMID 24981860]; SOAT1 (IntAct/BioGRID) [PMID 29128334]; SOD1 (BioGRID) [PMID 22939629, 26344197]; SORD (BioGRID) [PMID 22863883]; SOX30 (IntAct/BioGRID) [PMID 21988832]; SREK1IP1 (IntAct/BioGRID) [PMID 25416956]; STRAP (IntAct/BioGRID) [PMID 17314099]; TAF1 (BIND) [PMID 12808131]; TCP1 (IntAct/BioGRID) [PMID 31980649]; TERF1 (IntAct/BioGRID/HPRD) [PMID 9480811, 11701125]; TGM2 (IntAct) [PMID 19619546]; TGOLN2 (BioGRID) [PMID 35696571]; THOP1 (BioGRID) [PMID 22863883]; TIAM1 (BioGRID/HPRD) [PMID 11274357]; TIFAB (IntAct) [PMID 32101751]; TNPO2 (IntAct/BioGRID) [PMID 25416956]; TNPO3 (IntAct/BioGRID) [PMID 32296183].
NME1 interacts with TRIM28 (IntAct/BioGRID) [PMID 31980649]; TRIM37 (BioGRID) [PMID 33194618]; TRIM67 (BioGRID) [PMID 36215168]; TUBB (IntAct/BioGRID) [PMID 20360068, 31980649]; TUBG1 (BioGRID) [PMID 23443559]; UBE2I (BioGRID) [PMID 34133714]; UROD (BioGRID) [PMID 22939629]; USP14 (BioGRID) [PMID 30425250]; USP18 (IntAct/BioGRID) [PMID 19615732]; VAPB (BioGRID) [PMID 34948065]; VARS1 (IntAct/BioGRID) [PMID 31980649]; VCP (BioGRID) [PMID 35562734]; VIRMA (BioGRID) [PMID 29507755]; WARS1 (BioGRID) [PMID 35831314]; WDR1 (BioGRID) [PMID 22863883]; WTAP (IntAct/BioGRID) [PMID 29507755]; YWHAQ (IntAct/BioGRID) [PMID 31980649]; YWHAZ (IntAct/BioGRID) [PMID 31980649]; ZC3H7A (BioGRID) [PMID 30995489]; ZFP36L2 (BioGRID) [PMID 29449217]; ZRANB1 (BioGRID) [PMID 35944360].
NME1 is in a complex with PRKAA1 (CORUM) [PMID 16026327]; PRUNE1 (CORUM) [PMID 14998490].